MBD4 (methyl-CpG binding domain 4, DNA glycosylase)
Homo sapiens, ChIP-Atlas target genes

Method: ChIP-seq peaks within 1 kb of the transcription start site, averaged over public experiments; at most 1,000 genes are listed

Genes ranked by mean peak score (1000):
TNRC6A, PAXBP1, MTRNR2L2, CRYBB2, KCNIP4, ELAVL2, SOX5, NAV3, KRTAP9-6, RAPGEF2, CMSS1, MTRNR2L8, BAIAP2L2, INTS5, CELF2, MECOM, ZMYM3, CPLX2, SPDYE14, SPDYE10, OR10G9, SHOX2, LDB2, STX6, PLA2G7,
SLC35F3, AIFM2, KDELR1, GABRA4, QRFPR, HMGA2, HOXB13, PABPC5, HOXC8, GABRA2, BRWD3, WT1, SLITRK3, BCL9, NDP, GBA1, CACNG2, LCK, ELAPOR1, CFAP276, ZNF462, TYR, SLC45A4, FLI1, RGPD2,
RGPD1, CST9, CSAG3, GFRA1, RHOH, TNR, ELMOD1, BRINP3, PHYH, MTRNR2L9, BASP1, FOXN1, SNX16, CXXC4, PDE1A, KRTAP23-1, MDGA1, KLK14, INTS12, GSTCD, CLEC12B, WDR74, PPP2R2C, ZBTB20, TRPC5,
RTL4, GABRA3, PRDM6, RBFOX3, UGT3A2, NPAS3, ARHGAP6, RAPH1, ZSWIM2, IPO4, FAM241A, PRMT5, PRMT8, SPATA13, BCL6, GTF3C3, KLK10, LMOD1, FAIM, GPR88, RBM22, PDE4B, THBS1, IZUMO2, MRPL44,
RFX3, PROX1, SMG8, TTI2, IGSF5, CDK5RAP1, CCKBR, FOXS1, TAP1, IFNE, IL1R2, CELF4, DENND2B, SIRT4, DLG2, CRLS1, TMEM242, NME1-NME2, NME1, CACNG7, C12orf57, VTA1, POLDIP3, NMBR, NDUFAF1,
MTRNR2L10, MED23, RPS7, MRPL53, SSBP1, HNF4G, SEMA3A, TOMM22, TENM2, MIR1-1HG, MTIF2, MEIS2, ZFYVE27, DMAP1, PLEKHM3, COL6A1, NCOA7, H4C3, FRA10AC1, RPH3A, NUF2, ARAP1, KCNIP3, CDIP1, TACO1,
DDX18, RIPOR2, WDR36, COX16, OR7G2, CENPA, YJU2, H4C12, KRR1, NRXN1, AAR2, PEX3, ADAT2, OPCML, GPR149, DNAJB4, RAP1A, MITD1, RYR3, KANSL3, NDUFS7, HPSE2, NOL7, NFIX, IRF9,
CSF2RB, OR10D3, STX18, HNMT, SOX8, PINLYP, LMF1, MRPS18C, HELQ, MTRNR2L1, CRADD, SLPI, FGF13, KRTAP3-1, FBXL18, NDUFC2-KCTD14, NDUFC2, FASTKD1, TEX15, SUPT7L, SLC4A1AP, ZNF165, ZNF83, CABIN1, TTC21B,
SMARCD2, PFKM, NPAS4, CHMP3, TRIP4, SF3B6, IGFL2, FAM228B, TNFRSF11B, COLEC10, NDUFAF5, ESF1, STAT3, H2BC8, H2AC8, CNPY1, TANK, TMEM101, MTRNR2L6, DSTYK, TBX3, NRL, H4C11, DCAF11, STX16,
MDP1, KCNN3, TCFL5, CPVL, PDE12, RHBDD1, IRS1, CHN2, CRLF3, HAL, FDX2, GRIA3, SAXO2, PRRG2, NOSIP, MNAT1, EFL1, TMEM8B, TEFM, FAM221B, CFAP418, TSC22D4, POLR2J3, TSLIG3B, CDH24,
OSBPL6, DHRS4, CCDC59, ARHGAP24, ZNF608, SF3A3, RAB5IF, SLC25A21, PCSK1N, ANAPC5, NDUFS4, SLC33A1, RPL27, IL1RN, FGA, AARS2, UTP25, TATDN3, NSL1, UTP3, CASC3, AXL, ATAD3C, POLR3E, ARL6IP1,
PRORP, PPP2R3C, LSG1, CCNC, SCML1, MIA2, DPP9, SCFD1, NUP54, CX3CL1, VNN3P, PLEKHG3, NRN1, MTF2, TTC5, PHF21A, KDM3A, OLIG2, SRP54, CWC25, GSTA4, CCAR2, OXA1L, BAIAP2, ZNF343,
RPTOR, SNRPB2, RBM28, NR1H3, CDIPT, ACP2, RABGGTA, ZNF827, FAM110A, COPS4, NUP107, IDH3B, DNAJC25-GNG10, DNAJC25, ARSB, KLHL20, INO80B, SUGCT, MPLKIP, BCL11A, ADGRL2, KNL1, CHD8, CDKL4, G0S2,
EDNRB, ACTN2, WDR11, OPA1, SSTR3, SMG7, H4C15, H4C14, APOB, RPAP3, MBIP, NID1, LRRN3, NALF1, C19orf53, BMS1, WASHC1, FLRT3, UGT2B10, UGT2A3, RCL1, PUS10, PEX13, NFIA, NDUFS3,
KBTBD4, WHRN, SRFBP1, MEIS3, FOXI1, DARS1, TBC1D19, SUMF2, AP3S2, POLR2C, MTR, USP30, NPHS1, FGF14, FAM227B, DTWD1, CLDN10, TMEM255B, RAMAC, FANCL, ZNF461, ZNF391, SHLD1, MYCBP2, EXD2,
ZNFX1, ZKSCAN4, UAP1, HIBCH, C2, RBBP5, NSUN5, MFF, KRTAP2-3, H4C4, RIF1, IFTAP, COMMD2, DGKI, METTL9, KRABD2, PEX39, ZNF408, ZBTB45, TNFRSF10D, RPL38, ILF2, IL15RA, HMGN4, ARHGAP1,
RETSAT, DEF6, CNOT1, ALKBH2, SHANK2, MAMLD1, IL32, HNRNPA1L2, TMA16, RTTN, KIAA0319L, DUSP11, TMEM41A, SREK1IP1, KDM8, KATNA1, CWC27, COPS7B, CCDC88A, TOP3B, SPOP, LTA4H, HSPA6, C4BPB, VPS25,
PDIA6, NEURL2, NAT8, CTSA, AURKAIP1, RPL24, LGR5, EIF3F, DUS2, DDX28, DCP1A, ZC3H10, RPS27, MRPS22, LTV1, RFC1, PSMA6, EIF3E, CRACR2A, DDX39B, VPS33A, SCAMP3, H4C8, FRMD3, DNAJC2,
ZNF710, RBL1, DHX8, TTC27, TIGD2, MRPL1, KPNA5, ACSL5, PPIL3, NIF3L1, GALK2, EDIL3, COPS2, CASP8, BRF2, ALG10B, NR2F1, NOL8, CHCHD2, CENPP, CDK19, RFLNA, PSMD3, PNO1, PARP2,
OSBPL8, GBP1, GABARAP, ZNHIT3, TM4SF5, STXBP5L, PSMF1, LRRC37A3, TSFM, MRPL39, FIGLA, AJUBA, PIGL, ASF1A, ZNF133, ZFHX3, TUT1, SULT1A4, SULT1A3, SLC25A51, SHISA7, SEZ6L2, PRR3, NPY4R, NKAP,
NFE2L2, LRRC59, HPR, GNL1, GDF5, DHRS2, CEP250, SPATA2, NDUFB3, MRPS31, MRPL35, HYCC2, EAPP, UBA6, TWF2, TINF2, RAB11A, HEXIM1, GRAMD1B, GALM, PRM2, SACM1L, RPS13, PTP4A1, PAFAH2,
MRPL48, GADD45B, FGFBP3, BRCA1, ORC2, MRPS10, DRG2, C10orf88, TM9SF4, PLK4, NGEF, FASTKD2, TMEM167B, RANBP2, DAGLB, ANKRD36, TMEM186, TBX15, PRRT1B, PMM2, PLCB1, MAN2C1, CUL2, CCDC43, CCDC174,
CC2D2A, BRMS1L, TK1, TIGD1, STAT1, SRP19, SNRPB, PHF20, PCYT2, H1-2, EIF4E2, SAR1B, PMS2, OSGEPL1, METTL3, JRK, DVL2, DPYSL2, COQ3, AIMP2, ZNF791, ZNF490, SRARP, SGF29, RAD54L2,
MAP3K13, HIF1AN, GTF2H2C, GTF2H2, GINS1, CFAP20, C17orf75, WASHC2C, PPP6C, MDN1, CASP10, BCAS3, ALKBH7, WDR24, SUPT16H, SERPINE1, PRMT2, TRH, TMEM259, SYBU, SST, RBM45, PIKFYVE, MTMR9, LRP10,
DHX33, CPPED1, ADH6, SMG1, MLLT10, LEMD2, LDLR, GTF2H2C_2, ETV4, DPY19L4, CALM2, C3orf86P, AHCY, ACBD4, TMEM140, POLR1F, OTUD7B, MAZ, CYB5B, CCDC107, C2CD5, ALKBH3, UTP11, UBOX5, TPD52L2,
PSMB5, NUCLEOLIN, HP, FASTKD5, SAMTOR, ANKRD40, AMBRA1, PPEF1, MRPL19, LUC7L2, LRP2BP, LARS1, KLHL32, FMC1-LUC7L2, FMC1, EIF1AD, CCR6, BANF1, ANKRD37, THUMPD3, EBAG9, SLC18B1, SEC14L1, CRB1, ZNF570,
ZNF569, YIPF2, UTP14C, TIMM29, SEC22B, RSRP1, ERCC5, AIP, ZBTB38, SRRT, KIF3B, KDM5A, KCNJ5, GTF2H4, GTF2B, CCDC77, POLG, ITPR1, GPRC5B, DCTN1, TRAPPC6B, PPIP5K2, MYADM, INTS2, GIN1,
FOXJ3, FATE1, CTXN1, CELF5, ZNF878, SUPV3L1, SMYD5, SLMAP, SLC7A6, SCAND1, RALY, PRADC1, NHLRC1, NGDN, KIF2A, FER, CUEDC1, CITED2, CCT7, MRPL16, M6PR, KLRG1, H4C2, GEMIN2, E2F6,
DLC1, DHX16, WASHC2A, TTC3, PDAP1, NEDD8-MDP1, NEDD8, IMP4, GMPR2, GINS3, FAM107B, CDC16, VMA22, BUD31, BNIP1, BCL7B, APOL1, ANP32E, TOR1AIP1, TFB1M, RTEL1, PMPCB, USPL1, SELENOP, MST1,
SLC71A3P, HMGB1, CREBL2, WDSUB1, RAB37, POLR3D, PLAG1, INO80C, CHCHD7, C1QL4, BLOC1S5, ACTR3, TRIM44, TAOK2, SERINC1, PSMD9, PKIB, MGST2, METTL5, INPP5D, HSD17B4, HSD17B11, HPD, H3C3, H2AC19,
H2AC18, GLIPR1, COX18, TRIB1, RPL34, RBKS, PABPN1, OXSR1, KIFC1, KCTD5, HOXB8, DCT, CLN3, CCDC138, BABAM2, ANKS4B, MOGS, MEIS1, LMO7, LIN54, APOH, ZNF205, TMEM106B, SLCO2A1, SAMD14,
RPL41, RNF130, RNASEH1, POLG2, PHKA1, NRAS, MIPOL1, MED11, KLK5, HSP90AB1, HNRNPH2, ZNF219, PRKRA, PJVK, PCGF5, NR1H2, NABP1, MRPL52, TRMT61B, SKAP2, OLA1, H4C5, CCL20, VPS45, TTC32,
TBL1X, SH3GL1, RICTOR, RGPD8, RGPD5, HECTD1, FEM1B, COASY, CBFA2T2, ATF6, ALG10, SDHAF3, RBM17, RAB3GAP1, PNPT1, PKP4, NUP35, GTF2IRD2, EIF2AK3, EDC4, ZC3HC1, TOR1A, SMARCC2, PTDSS1, NUTM1,
NOP10, MTERF3, LCLAT1, HDAC2, GOT2, ZNF442, VTN, SLC35B1, SARM1, PPP6R3, MTERF1, EXOC7, EIF2D, ANKRD1, SLC39A3, SLC30A6, PNISR, NAGK, HEATR5B, GPATCH11, DHX40, DDX1, COMMD1, CHMP4A, CD68,
TTI1, TRUB2, RPRD1B, NIP7, NCEH1, COQ4, COG8, ZMPSTE24, VIRMA, TMCO6, RINT1, PNP, PLOD2, PHF14, PA2G4, MSH4, MDC1, LANCL1, HEATR5A, CPS1, CENPW, CBX5, ZSCAN9, ZNF799, TOX4,
RPL29, RAB2B, FUS, FAN1, DBF4B, ATXN7L2, ATR, ZBTB4, TTC31, TRIM74, PRRT4, POLR2A, PFDN4, NFU1, GLT8D1, CWF19L1, ZNG1E, ARMC8, ZSCAN12, SUGT1, STAM2, SLC50A1, PPIG, POLE4, FUT5,
EPRS1, CPSF1, CDK5RAP3, UBE2Z, TRPM7, THNSL1, TAF1C, SLC24A1, SAYSD1, PPM1B, PLPPR1, KDSR, INTS14, ERCC1, DPPA5, DIO2, CSTF1, AURKA, ST18, SLC7A11, SAE1, PRPF18, PDXP, PDHB, MTBP,
MRPL13, DDX21, CELSR3, ZSCAN31, VPS29, THADA, TGFBR2, SLC35A3, SAV1, RRP15, RALGAPA1, RAD9B, NSA2, LGALS3BP, H2BC5, GFM2, CFB, ASNSD1, ASDURF, AKAP12, SMIM26, RPL35A, PPP1CC, METTL1, KLKB1,
DRC9, EEF1AKMT3, CLASP1, CHCHD5, CFAP36, CEP70, ZNF444, ZC3H13, TMEM208, RPS24, RPL26, RLN2, NUP153, FBXL9P, FAM133B, E2F3, DENND4B, AP1G1, VPS72, VPS4A, TNPO1, TMEM14C, STK36, SPRYD4, SNRPG,
RRP1B, RNF25, RIOK2, REV3L, NUBP1, NOL11, MAD2L1BP, KDM2A, KAT7, HSF2BP, GTPBP2, GLTPD2, SACK1D, DPP8, WDFY1, UFC1, UBFD1, TXNDC11, TSPAN10, TSEN15, SNX11, RMND5A, RAD23A, PTK6, PIP4K2B
